Set: PMC10363146-41598 2023 38681 MOESM1 ESM.pdf-324-MKNK1 MKNK1
Species: Homo sapiens
Database: Enrichr library Rummagene kinases
Study: PMC10363146
Set type: gene sets mined from supplementary tables of open-access papers
Resource: https://rummagene.com/

Genes (29):
ACTN3, ARHGDIB, C1RL, CCL8, CD86, CDC42EP3, CR1, CR1L, CXCR4, DAAM2, DSCC1, FAM20A, FOLR2, FOLR3, FSTL3, HNRNPR, JAG1, KDM3A, LIPI, METAP1D, MS4A6A, MS4A6E, NRIP1, OAS3, PLEK,
POFUT4, PRRC2C, RIMKLA, ZSWIM2
